Organism: Rattus norvegicus
Source: miEAA, GO Annotations indirect mature

microRNAs (1):
- rno-miR-101a-3p

microRNA set: ureter smooth muscle cell differentiation (GO:0072193)
